PMC4287361 F1
Homo sapiens, Enrichr library PFOCR Pathways 2023

Study: PMC4287361
Set type: genes read from a pathway figure of a published paper
Resource: https://pfocr.wikipathways.org/

Genes (9):
SYK ICAM1 CDK6 TRADD BCR LYN RUNX3 CDK2 MDM2
